Gene list: FRMPD4-AS1
Species: Homo sapiens
Database: Enrichr library lncHUB lncRNA Co-Expression
Set type: genes whose expression correlates most with the named gene across public RNA-seq samples
Resource: https://amp.pharm.mssm.edu/lnchub/

Genes (100):
BTC KRT32 ZNF507 PCDH1 MYO7B ZNF292 MUC17 INF2 GRB7 MUC4 ZBP1 UVSSA FHL2 ANKRD17 C8orf74 TMC5 RP1L1 GPATCH1 RCHY1 PPP1R1B TAS2R38 MTHFD2L CDC42BPB CEBPG USP38
BCL2L15 PRSS51 FAM47A DRD1 TIGD4 THOC2 ABLIM2 MYRF DNMBP ZFP41 BTBD8 HELZ2 ARFIP1 MICALL2 H3-4 ANKRD27 NUP62CL ACTL8 SDAD1 FBXW7 PRSS55 KLK6 STARD3 NTSR1 ARL5B
LRRC1 ATG2A LSR FAM133A SOX30 RHPN2 INPP4B SH3BP2 LRRC3C MMP7 GSDMA GSDMB SLC6A20 G3BP2 TRIM2 OR2A7 SH2D7 DCLRE1C WAC THAP6 SMARCA5 CASP10 NUP54 LONRF3 GRIN2D
KBTBD12 MYO18A ZNF721 LCOR SCARB2 ZBTB7A MTMR11 PROSER3 USO1 RLIM HEATR4 MUC13 PARP14 PLSCR1 MST1R ATP10B ARHGAP12 PSMD3 MUC20 GAK C17orf67 RBM41 ARHGAP21 KMT2B KISS1
